# lipid ubiquitination (GO:0120323)

Organism: Mus musculus
Source: miEAA, GO Annotations indirect mature

microRNAs (2):
mmu-let-7b-5p, mmu-miR-17-5p
